# Epithelial Hair Follicle Stem cell:Hair Follicle

Organism: Homo sapiens
Source: Enrichr library CellMarker Augmented 2021
Set type: marker genes of a cell type
Resource: http://biocc.hrbmu.edu.cn/CellMarker/

Genes (100):
RBBP8NL, MISP, ERBB3, KRT15, PROM2, CLDN4, EPS8L2, EHF, MALL, GJB3, GRB7, EPN3, ATP2C2, KRT6A, ANO1, ARHGEF16, TACSTD2, KRT19, LAMC2, IL20RA, SDR16C5, RAB25, TRIM29, PCDH1, C1orf210,
CDH1, CDC50B, COL17A1, RHOD, FBLIM1, SFN, SLC44A3, PRR15, GRHL2, ESRP1, DDR1, AP1M2, ELF3, LAD1, B3GNT3, FXYD3, PERP, SCEL, PKP3, BICDL2, TINAGL1, AGR2, EPCAM, MAL2, VWA2,
SOWAHB, CLDN3, KRT7, MST1R, DSP, IRF6, S100A16, CBLC, SCNN1A, NECTIN4, PRSS22, C11orf52, GJB4, ITGB4, KRT8, CD164L2, TMEM61, PPL, KDF1, ADGRF4, TMEM125, PRSS8, C6orf132, FUT3, OVOL2,
KIAA1217, SYT8, KRT18, KRT16, OVOL1, SPINK5, CLDN1, TSPAN1, SACK1B, CD200, CD24, C1orf116, S100A14, PKP1, CLDN7, SCNN1B, STAP2, ITGB6, WFDC2, KRT17, CDS1, ERBB2, SERPINB5, CDH3, MYO5B
